postsynaptic neurotransmitter receptor internalization
Canis lupus familiaris, Gene Ontology annotations

A receptor-mediated endocytosis process that results in the internalization of a neurotransmitter receptor from the postsynaptic membrane endocytic zone into an endocytic vesicle.

Identifier: GO:0098884
Synonyms: postsynaptic neurotransmitter receptor endocytosis
Parent terms: is a vesicle-mediated transport in synapse; is a regulation of postsynaptic membrane neurotransmitter receptor levels; is a neurotransmitter receptor internalization; is a postsynaptic endocytosis
Aspect: biological process
Evidence codes: IBA biological aspect of ancestor; IEA electronic annotation

Genes annotated directly (3):
- AP2B1 (adaptor related protein complex 2 subunit beta 1): involved in, IEA
- AP2M1 (adaptor related protein complex 2 subunit mu 1): involved in, IBA
- AP3M1 (adaptor related protein complex 3 subunit mu 1): involved in, IBA; IEA
